GO0060129 thyroid stimulating hormone secreting cell differentiation
Homo sapiens, miEAA, miRWalk GO mature

microRNAs (13):
hsa-miR-155-5p, hsa-miR-186-5p, hsa-miR-335-5p, hsa-miR-29c-3p, hsa-miR-92a-3p, hsa-miR-140-5p, hsa-miR-16-5p, hsa-miR-503-5p, hsa-miR-103a-3p, hsa-miR-215-5p, hsa-miR-192-5p, hsa-miR-26b-5p, hsa-miR-32-5p
